Nail Disorder
Homo sapiens, Harmonizome dataset DisGeNET Gene-Disease Associations

Link: https://www.disgenet.org/browser/0/1/0/C0544855
Set type: disease
Association: gene-disease associations curated from genetic association studies
Measurement: genetic association by data aggregation from genome-wide association and other genetic association studies

Genes (78):
- EDARADD (EDAR associated via death domain)
- ALG3 (ALG3 alpha-1,3- mannosyltransferase)
- KRT5 (keratin 5)
- TINF2 (TERF1 interacting nuclear factor 2)
- GLI3 (GLI family zinc finger 3)
- PLEC (plectin)
- FZD6 (frizzled class receptor 6)
- MMP1 (matrix metallopeptidase 1)
- LMX1B (LIM homeobox transcription factor 1 beta)
- LAMB3 (laminin subunit beta 3)
- DSP (desmoplakin)
- PORCN (porcupine O-acyltransferase)
- CTC1 (CST telomere replication complex component 1)
- ITGA6 (integrin subunit alpha 6)
- NTRK1 (neurotrophic receptor tyrosine kinase 1)
- KCTD1 (potassium channel tetramerization domain containing 1)
- ATL1 (atlastin GTPase 1)
- EDAR (ectodysplasin A receptor)
- POC1A (POC1 centriolar protein A)
- ANTXR1 (ANTXR cell adhesion molecule 1)
- DPM1 (dolichyl-phosphate mannosyltransferase subunit 1, catalytic)
- ITGB4 (integrin subunit beta 4)
- SATB2 (SATB homeobox 2)
- KRT83 (keratin 83)
- KRT17 (keratin 17)
- KRT14 (keratin 14)
- LMNA (lamin A/C)
- TERT (telomerase reverse transcriptase)
- SOST (sclerostin)
- BMP4 (bone morphogenetic protein 4)
- KRT85 (keratin 85)
- LRP4 (LDL receptor related protein 4)
- COL7A1 (collagen type VII alpha 1 chain)
- NECTIN1 (nectin cell adhesion molecule 1)
- FZD5 (frizzled class receptor 5)
- GJA1 (gap junction protein alpha 1)
- KRT81 (keratin 81)
- KRT86 (keratin 86)
- EVC2 (EvC ciliary complex subunit 2)
- DYNC2LI1 (dynein cytoplasmic 2 light intermediate chain 1)
- FZD1 (frizzled class receptor 1)
- WNT7A (Wnt family member 7A)
- WDR35 (WD repeat domain 35)
- PLOD3 (procollagen-lysine,2-oxoglutarate 5-dioxygenase 3)
- NOP10 (NOP10 ribonucleoprotein)
- GJB6 (gap junction protein beta 6)
- TP63 (tumor protein p63)
- KIF22 (kinesin family member 22)
- GPC4 (glypican 4)
- UBE2A (ubiquitin conjugating enzyme E2 A)
- NHP2 (NHP2 ribonucleoprotein)
- ABCA1 (ATP binding cassette subfamily A member 1)
- PEX7 (peroxisomal biogenesis factor 7)
- COL17A1 (collagen type XVII alpha 1 chain)
- IKBKG (inhibitor of nuclear factor kappa B kinase regulatory subunit gamma)
- LAMC2 (laminin subunit gamma 2)
- GJB2 (gap junction protein beta 2)
- TRRAP (transformation/transcription domain associated protein)
- MBTPS2 (membrane bound transcription factor peptidase, site 2)
- TRPV3 (transient receptor potential cation channel subfamily V member 3)
- GLI1 (GLI family zinc finger 1)
- ZMPSTE24 (zinc metallopeptidase STE24)
- RIPK4 (receptor interacting serine/threonine kinase 4)
- TBC1D24 (TBC1 domain family member 24)
- ATP6V1B2 (ATPase H+ transporting V1 subunit B2)
- GPC3 (glypican 3)
- FLNA (filamin A)
- RSPO4 (R-spondin 4)
- SRY (sex determining region Y)
- WRAP53 (WD repeat containing antisense to TP53)
- INSR (insulin receptor)
- EVC (EvC ciliary complex subunit 1)
- PHYH (phytanoyl-CoA 2-hydroxylase)
- STIM1 (stromal interaction molecule 1)
- EXT2 (exostosin glycosyltransferase 2)
- LAMA3 (laminin subunit alpha 3)
- WNT10A (Wnt family member 10A)
- MSX1 (msh homeobox 1)
